Pantoprazole
Homo sapiens, Enrichr library IDG Drug Targets 2022

Set type: protein targets of a drug or compound
Resource: https://drugcentral.org/

Genes (9):
- ATP1A1 (ATPase Na+/K+ transporting subunit alpha 1)
- ATP4A (ATPase H+/K+ transporting subunit alpha)
- ATP4B (ATPase H+/K+ transporting subunit beta)
- DDAH1 (dimethylarginine dimethylaminohydrolase 1)
- FASN (fatty acid synthase)
- IDO2 (indoleamine 2,3-dioxygenase 2)
- SLC22A2 (solute carrier family 22 member 2)
- SLC47A1 (solute carrier family 47 member 1)
- SLC47A2 (solute carrier family 47 member 2)
